Set: regulation of sequestering of calcium ion
Species: Homo sapiens
Database: Harmonizome dataset GO Biological Process Annotations 2015
Description: Any process that modulates the frequency, rate or extent of the binding or confining calcium ions such that they are separated from other components of a biological system. (Gene Ontology, GO_0051282)
Link: http://amigo.geneontology.org/amigo/term/GO:0051282
Set type: biological process

Genes (34):
CHERP, FGF2, CCL3, PKD2, RYR1, CCL19, NOL3, MCOLN1, TRDN, TPCN2, CCR5, PRKCE, IBTK, CCL21, ITPR1, P2RX7, HTR2A, FKBP1B, XCR1, ERO1A, HTR2C, LCK, XCL1, PTPRC, F2R,
PLCG2, CCR7, CASQ1, FKBP1A, RYR2, DDIT3, DRD2, HTR2B, SLC25A23
